Pax8 (paired box 8)
Rattus norvegicus, ChIP-Atlas target genes

Method: ChIP-seq peaks within 1 kb of the transcription start site, averaged over public experiments; at most 1,000 genes are listed

Genes ranked by mean peak score (1000):
Vps54, Hsd17b1, Pde4c, Ap2m1, Slc38a10, Usf2, Mfsd1, 1700029M20Rikl, Napsa, Ndufb8, Got1, Tmem17, Zfr, Nrap, Svip, Taf15, Taf5, Kank2, Lhfpl6, Trim65, Sdk2, Rgl2, Bcl2l13, Wipi2, Ndufb5,
Mrpl47, Wfdc8, Gpat3, Imp3, G3bp2, Pex7, Cdh16, Fan1, Zfp438, Pigy, Ntmt1, Abhd16a, Fkbp5, Slk, Tmem120b, Morn2, Zdhhc7, Pomt1, Anapc4, Btg3, Kif3b, Sgsm2, Pip4k2c, Srxn1, Nrp2,
Tmprss3, Ogfod3, Hexd, Wdr70, Klhdc10, Smim3, Ptn, Eif4b, Ppt2, Rfx3, Anks1a, Kcnk10, Acot2, Hsbp1, Prkdc, Mcm4, Cast, Tas1r1, Klhl9, Sorbs2, Slc29a3, Fmc1, Cpm, Hexb, Mtmr14,
Slc68a1, Cx3cl1, Nr2f6, Zdhhc16, Nup107, Creb1, Sgf29, Serpinb6a, Selenom, Dctn6, Spetex2h, Spetex2g, Spetex2b, Isy1, Ankrd40, Acy1, Rab20, Golgb1, Usp3, Med31, Ak3, Nifk, Hsd17b14, Brox, Aida,
Enpp1, Nhlrc1, Tekt4, Cdc42, Nrg1, Stxbp2, Rab11fip1, Nsmce1, Cog2, Pcyt2, Ptpn14, Macroh2a1, Lrrc58, Slc16a11, Kcnk1, Zfyve19, Wfdc2, Dnajc17, Stx12, Grhl2, Golim4, Ociad1, Strn3, Dgat2, Gtf2h5,
Ankhd1, Psapl1, Zfp142, Rpl30, Kng2, Kng1, Bcs1l, Dmpk, Apold1, Rab32, Chmp3, Tnfrsf9, Gins4, Xiap, Cnot8, Akr1b1, Mzt2, Atad1, Tead1, Pax8, Rheb, Hyou1, Asic1, Usp2, Scnn1g,
Fam98a, Chac1, Plekha5, Cyld, Slc1a5, Pik3r4, Dnajb11, Sin3b, Tatdn3, Nsl1, Phf20, Ipo7, Amz2, Hagh, Fahd1, Cdk5rap2, Lpcat1, Wdsub1, Ddx46, Mlx, Phgdh, Tomm20, Med17, Srp9, Bcat1,
Hars2, Hars1, Trim25, Tcp1, Mrpl18, Tmem68, Tgs1, Cox5b, Chordc1, Rwdd1, Rnpc3, Rab5if, Birc6, Csnk1g2, Meaf6, Sharpin, Maf1, Tmbim6, Srsf1, Nudt2, Avpi1, Gabarapl2, Myo1e, Hnrnpf, Atg4c,
Glo1, Dcaf11, Notch2, Lactb, Msmo1, Mettl6, Gde1, Eaf1, Arhgdia, Phldb3, Lancl2, Ppp1r15a, Pex16, Mat2a, Large2, H4c1, Duoxa2, Asb10, Wtap, Vmp1, Ptrh2, Ggt1, Nek2, Tk1, Rps24,
Josd2, Npm1, Zfp157, Pabpc4, Daglb, Commd9, Cdk5rap1, Zc3h6, Muc20, Bhlhe40, Pabir1, Sowahc, Rad23a, Thumpd3, Spsb4, Osbpl5, Tubg1, Retreg3, Atad2, Ulk2, C1galt1c1, Stt3b, Lysmd2, Ss18l1, Rnf6,
Psma7, Usp25, Park7, Mrpl45, Dffb, Cep104, Lemd3, Src, Plpbp, Glyctk, Acox1, Smim22, Hsdl2, Polr3b, Pole4, Gmfb, Proz, Lif, Fkbpl, Otud7b, Med6, Yipf2, Tmprss2, Timm29, Ubxn1,
Gcsh, Pank1, Traf2, Rnf40, Gng2, Cfap119, Abhd3, Plec, Slc33a1, Dolpp1, Cltc, Vamp3, Marchf5, Zyx, Chrnd, Ypel3, LOC100360933, Gba1, Mvd, Sfmbt1, Tenm4, Rnf13, Tmem181, Ptpn21, Etnk1,
Cd47, Slc66a3, Khsrp, Srf, Sik3, Slc3a2, Pex2, Chmp5, Bag1, Tmem167b, Eloa2l, Ddo, Rab2a, Eif4h, Hnrnpl, Tctn1, Snx3, Smagp, C17h7orf25, Klhl21, Chtop, Fundc1, Nckipsd, Mccc1, Vps53,
Tuba1b, Cxcl1, Atp2b1, Pdcd6, Nmnat1, Lzic, Ucp2, Ppp1r11, Dpagt1, Ube2f, Trmt13, Sass6, Pex11b, Parl, Gar1, Cplane2, Ahnak, Them4, Spopfm2l2, Brca1, Odad4, Shld2, Kctd6, Glud1, Coa4,
Dcph1, Letm2, Cpd, Ythdc1, Rbm25, Nup50, Rpl27, Mrps18c, Helq, Echdc1, Cep85, Mtf2, Ogt, Nup42, Nuf2, Asnsd1, Pcgf6, Btrc, Bnip3l, Septin2, Lcn5, Klhl28, Hdlbp, Hacd4, Eif1,
Cldn24, Snx14, Slc9a1, Nhsl3, C11h3orf38, Zbtb45, Qki, Dis3l2, Bcam, Azi2, Asb5, Ttc7a, Stag1, Fam13a, Cntfr, Pdlim7, Fam3a, Ddx20, Calcoco1, Ints10, Rasd1, Rack1, Rmp64, Mterf1, Capn7,
Abhd14b, Vdac3, Smyd5, Lmbrd1, Eapp, Xylb, Aldh6a1, Vps37a, Slco2a1, Rab27b, Cnot7, Arln, Fip1l1, Cfap20, Zbtb21, Ces2h, Ier3, Zfat, C1h11orf58, C20h6orf136, Rexo5, Ppp6c, Ppp1r3c, Pnn, Eri2,
Spag5, Arhgef12, Rab6a, Plxnb1, Picalm, Pex3, Slc61a1, Maip1, Adat2, Tfrc, Pkn2, Nsa2, Lekr1, Gfm2, Caap1, Slc25a38, Ly6g6e, Ergic2, Tnfaip1, Stt3a, Rnpepl1, Pigh, Ift20, Htr5a, Gatad2a,
Gabarapl1, Eif4ebp1, Ddr1, Atg16l2, Tprg1l, Rnf103, Rab33b, Pabpn1, Neurl3, Neil1, Zfp13, Ubn1, Tmem178a, Snapc5, Pum3, Med15, Glyr1, Cox7a2, Cenpu, Traf3ip2, Ddx17, Trmt2a, Rnf24, Ranbp1, Oprk1,
Irak2, Eif4a2, Commd3, Ube2i, Gzf1, Uspl1, Ift56, Tdp2, Steap1, Pstk, H1f7, Calm1, Acot13, Zc3hc1, Usp47, Tank, Ranbp2, Ctc1, Psmd6, Pcyt1a, Keap1, Fn3krp, Exoc8, Col18a1, Calm2,
Acot3, Vps51, Lrch3, Sf3a3, Mbd3, Dennd10, Chchd1, Wdr53, Ubb, Sap30bp, Recql5, Il4r, Gdf15, Azin1, Wasl, Blnk, Thbs1, Sdha, Pitpna, Ccdc127, Aph1a, Ube2v2, Stxbp6, Psme3, Ogdh,
Mettl23, Jmjd6, Arhgap12, Rita1, Ddx54, Utp23, Tmem98, Ppp2r1a, Nemp2, Mkln1, G6pc3, Dll1, Casc3, Vac14, Scaf11, Itgb1bp1, Hist1h2bg, Dcaf1, Cpsf3, Cks2, Stat3, Sars1, Plpp2, Itpr3, Sec11c,
Itpr1, Ccdc171, Zdhhc6, Xylt1, Vti1a, Tmem106c, Naa40, Myl12a, Mcfd2, Vav1, Tgfa, Ppp1r18, Myl12b, Msra, Kdm5a, Eif1b, Rad50, Mettl2a, Snx7, Rps3a, Pbk, Mycbp, Laptm4a, Dnajc2, Dguok,
C1h9orf85, Ppp1r16a, Gtpbp8, Gtf2h2, Ankrd37, Abhd17b, Snx11, Pdp1, Pde7b, Mrps23, Map3k3, Cox18, Alg3, Adamts9, Dnaaf10, Sgcd, Pno1, Pigc, Mrps7, Gorasp2, Gga3, Garem2, Dcaf17, Tnpo3, Thrap3,
Tubd1, Timm9, Snx1, Rps6kb1, Pdhx, Pak3, Ggnbp2, Ficd, Fbxw2, Dusp2, Bcl2l11, Uchl5, Stxbp3, Ro60, Mccc2, Fnbp4, Dtx3, Cbll1, C5ar2, Srp19, Nedd4, Dhx8, Atp1a1, Top3b, Sts,
Rab34, Ptges3l1, Mt2, Htt, Fbxo16, Ccdc86, Zmpste24, Rbbp8, Dnajc11, Zfp385d, Trak2, Tars2, Stradb, Srgap2, Ncoa4, Mt1a, Mbd1, Lnpep, Yars1, Utp3, Tsen2, Timp3, S100pbp, Rpl37, Rnf111,
Rab11fip2, Prdx3, Pip4p1, Oser1, Dclre1b, Crip1, Atp2c1, Arnt, Ap4b1, Pdzd8, Parp16, Nab1, Fth1, Sack1b, Bub3, Brwd1, Tor4a, Terf1, Polr1h, Cops2, Ttc4, Tsacc, Pcm1, Mien1, Kpnb1,
Hsf1, Gtf3c1, Degs2, Cct3, Bop1, Amotl2, Usp8, Tmx1, St6galnac2, Sertad3, Sco1, Rpl22l1, Pola1, Pias3, Mre11, Man2b2, Lyplal1, Ints14, Eci3, Ddx42, Ccdc47, Ap4e1, Ankrd49, Adprm, Stx8,
Slc26a10, Ppp1cc, Lgals3bp, Golga3, Cfap52, Bola3, B4galt4, Zfp219, Rexo4, Pfn1, Numa1, Mrpl40, Ints6, Hira, Gosr2, Cep112, Cat, Aco1, Smim8, C7h8orf76, Proser1, Pfas, Mtmr12, Gstcd, Cradd,
Cct5, Atpsckmt, Wdr13, Tcea1, Pip4k2a, Nvl, Fam227b, Dcakd, Ahcyl1, Afg3l2, Afg3l1, Radil, Gemin4, Dbil5, Cdadc1, Zfp638, Stn1, Psma6, Mrpl15, Mfsd2a, Gfm1, Zbtb43, Yipf6, Ralb, Nek9,
Mrnip, Cnpy2, Alkbh3, Ywhaz, Wwtr1, Wdhd1, Usp24, Tmem250, Stx18, Socs4, Smpd3, Rnf7, Pnrc1, Nsf, Mrpl9, Guf1, Foxp4, Dhx40, Ddx5, Ddx18, Cep95, Rab40b, Lamtor1, Invs, Erp44,
Smim15, Rbm34, Palb2, Ndufaf4, Ndufa5, Metap1d, Lars1, Iars1, Harbi1, Gkn2, Ergic3, Dusp5, Dctn5, Cnpy3, Cnot11, Ciao2b, Atg13, Zc3h12c, Tmbim4, Spag9, Sec22b, Hspb2, Fbxo7, Cryab, Tinf2,
Nek8, Lrrc36, Kctd19, Igfals, Dennd6a, Adamts15, Aatf, Tmem183a, Miso1, Mrs2, Mcoln1, Hm13, Cdc73, Cd38, Cacybp, Atl3, Snrpe, Smu1, Slc26a6, Slc15a4, Rnf185, Pxylp1, Psmb2, Eprs1, Tsen15,
Trmt5, Tob2, Tmem168, Snapc1, Slc38a6, Slc25a16, Rpn2, Rnh1, Rbm18, Ranbp6, Pole3, Pgap3, Mtpn, Mrrf, C5h9orf43, Hes1, Gmps, Fbxo22, Eif2ak1, Dld, Dimt1, Ccnc, Arl14ep, Yif1a, Rmc1,
Guk1, Galc, Cdh15, Calm3, Arhgap28, Ythdf3, Tyms, Twnk, Ttpal, Snx17, Rps20, Pole2, Oas2, Ndufv2, Myh10, Mtm1, Mrpl43, Mef2a, LOC257642, Lamc1, Heatr6, Eif2b4, Dbnl, Cdkn2b, Agl,
Rdh14, Rad54l2, Prune1, Mrpl30, Mrpl16, Gtf3c3, Gadd45a, Frg1, Dus4l, Dhrs11, Dcp1a, Cdk11b, Ccna2, Casp8ap2, Bok, Appbp2, Stx16, Smurf1, Ptdss1, Nup85, Mterf3, Gin1, Fam168a, Ankrd11, Agpat3,
Uqcrq, Tiparp, Tbc1d7, Setd2, Rbis, Psmd12, Pnpla8, Nudc, Mrps14, Metap2, Luc7l3, Ctdp1, Copb2, Actb, Abcg3l4, Abcg3l2, Abcg3l1, Vps50, Ttc21b, Tmem237, Tbc1d9b, Taf9, Samhd1, Rps6ka5, Rad17,
Plekhf2, Kdm3a, Hsh2d, Hey1, Efna1, Dnm1l, Ddx23, Ak6, Abcg3l3, Tmem256, Ola1, Nufip1, Gpalpp1, Wsb1, Tmem230, Snx5, Smarcd1, Pcbp2, Mgme1, Lsm5, Kcna10, Exoc5, Ctsl, Cpq, Cnot10,
C3ar1, B4galt3, Ap5m1, Xrcc4, Sf3b3, Sde2, Rgl1, Nfx1, Morf4l1, Mettl3, Lsm11, Fhod1, Engase, Eif2s2, Cog4, Cnot9, Arpc5, Styxl1, Rdh13, Minpp1, Mib2, Mdh2, Gprc5a, Atp6v0a1, Adm2,
Ube2l3, Cdc50a, Tigd2, Tax1bp1, Sdhc, Rpe, Psmb1, Prcp, Noc2l, Dnajb9, Ddx52, Ddias, Akap9, Ythdf2, Vps33a, Rpl13, Mapre1, Klf10, Gdf3, Eif3a, Btf3, Usp36, Tra2b, Thumpd1, Sppl2a
